Kinase: EGFR (epidermal growth factor receptor)
Organism: Homo sapiens
Source: KEA3, prePPI library (part 1 of 2)
Content: binding partners predicted by PrePPI

Interacting proteins (5837):
MOG KPNA2 EPHA5 EIF3F WFIKKN1 PTP4A3 OTOF SCAMP1 ANKRD50 TOR1A TLL1 SLC30A3 DCUN1D3 PSMB9 SYT2 DYNLT2 PCDHGA4 HCLS1 ADAM12 CC2D1B NRG2 PPP1R2 TERF1 CD4 ANKRD49
POC1B BCL2L14 EHD4 THOC3 SSPOP JUNB YTHDF1 CSF2RB COG5 POU5F2 MCTS1 CAB39L MON2 PLEKHF1 RPS3 SEMA5A PFKP LRP4 ARHGAP20 SBK1 POU5F1 ATP5F1B IGHE SHROOM1 UBE2L3
UTP11 LRPPRC RBPJ CRX RPS6KA2 DNER RFC5 TFCP2L1 APCDD1 TRBV7-9 AKT2 HIPK4 ASCL1 HAVCR2 PDE9A NHERF4 BLM PPFIA2 PPP6R1 LPCAT2 EIF3B NCBP2 ARF6 SIK3 LCN6
CTSK PLEKHG6 ISLR2 CTF1 MAST2 PDCD6 CRHR2 TAF8 ANKRD20A5P BTK MRC1 LEFTY2 HK1 MRPL9 ACAP3 FOXD3 S100A10 R3HDM4 HS6ST1 RCAN3 TEC IRAK2 PIN4 NPR3 EFL1
EVA1C BCAT1 RSF1 ARHGEF11 RELB CGREF1 CCL4L1 TSSK1B VAV3 ANKRD29 FGF20 PRODH2 URGCP OSBP ZC3H3 TUBB3 TPM4 CEACAM4 CDC27 IRF6 PRSS23 F10 FYRD1 SUMO1 TBC1D8B
UCHL1 DDX47 GLRA4 EPHA8 PSKH2 OR51B2 HLA-DRB1 WNT2B FXN BUB1B MAPK10 CDH20 SMAD3 ANXA11 CDC25C MGLL SIGLEC6 GRM2 VWF RUNX1T1 CD274 KPNA3 EFNB3 GRM3 PPP6C
MYD88 LRFN2 EVC FLOT2 SPRY2 CITED2 PRKD3 CD40 NOX1 RPL19 DOC2A DGKG AGFG1 ABI2 PTPN11 S100A16 HBA1 EGFL8 STXBP4 CEACAM18 EPHA10 HOXD12 AP2A1 IL20RA PDZD2
FOXI1 VEPH1 LAMC1 HLA-DPB1 KIRREL1 NSF E2F2 TRIB1 HOXA7 IRF8 HOXA3 AAGAB RANGAP1 GJA10 LRP8 SFRP2 XRCC1 SPDEF PSPC1 CDK13 HNF1B SNX1 CLSTN2 FREM2 PEAR1
GLRA3 ANTXR2 NCOR2 TGFA ARID1B RNF17 USP46 PEAK1 FCGR2C IFT54 ASH1L FMO2 ZNF384 DSG4 SLAMF6 GNB5 S1PR4 SACK1G IL1R2 SLC5A1 TRIM36 CD1E FRK MFN2 MYLK4
CATSPER4 PLEKHA6 WWP1 SRSF7 DMD IL7 TBC1D28 ACSL3 CDK10 PAK3 FYB1 C1QTNF2 TOB2 HEXA ATOX1 ANXA7 LMTK2 KLHL11 TSC2 GRM4 FGF1 CIAPIN1 PLA2G2E MRGPRF ARHGAP27
RPGRIP1L WDR20 CUL4B TBC1D2B IGHV2-70 DAPK1 NR4A1 MARK3 PCDHAC1 PRKCQ IZUMO1 EFNA3 FANCC SHROOM3 ARCN1 CLASP1 THEM5 TNNC1 UBXN8 ARHGEF10 TNFSF4 PRKDC REPS2 TBC1D10B ECPAS
SMURF2 NOBOX TOX3 PDIA3 SOX4 MAFK CC2D1A HAPLN1 DCHS2 COL6A2 ANKRD11 IL22RA2 TREML4 CCNB2 NDUFS3 LOXL4 RIMBP2 SNX19 OVOL1 PAK6 OTX1 LRRN3 MAD2L1BP COL8A1 SLC28A2
CDHR2 FCRL1 TAAR5 DUSP1 PTPN14 MRPL45 CDC42 NLRP10 CHP2 HSPB3 TTBK2 KCNH2 CCDC88A S1PR2 ATXN1 TBPL1 PRAM1 GRHL3 CDK15 STAT5B RPL3 OSBPL5 IL31RA KARS1 ASB15
RAB6A HLA-DQB2 PTPRT CDK17 TTI2 CARD11 DNAJC13 TRGV3 PDXDC1 LMTK3 BIRC6 TTC21A HTR3B EPHA4 TRPC5 HEATR3 TLR2 TOM1L1 SLC24A1 TRBV12-3 JAG1 IL15RA PXDN TTN PDIA2
TARBP2 NOVA1 FGF9 EPOR LINGO1 TANC2 DDB2 IL1B RPAIN FGF21 MADCAM1 PCDHA5 SYT4 NPC2 RND3 RCC1 DCLK2 TMIGD1 ITGA7 IL12RB1 EBI3 KCNJ9 TSHR RPS6KA5 PROK1
MAD2L2 BOP1 USF3 KIRREL2 PLA2G6 TAS2R4 STON1 CAPN1 TAX1BP3 LATS2 VCAM1 ANKS4B C2CD4C SMO GMIP OAT EIF2B2 OLR1 GATA5 FUT1 HIPK2 RREB1 CRTAC1 DCBLD2 TRIM29
STX6 CREBBP LCORL CHRFAM7A MEIS1 TAB1 NLRP5 HOOK2 BCL6 KLKB1 LCAT CRKL FKBP4 ITK ZDHHC13 MESD BCL2L13 PC LY9 PSG4 BTN1A1 PSMB8 PARVA PCDHGB7 KCNMA1
SNRPD1 SELP SPP2 RAB29 NR1H4 ANKRD24 CRYBB2 USP2 NLRP9 SIN3A DMTN PRKAG1 MMS19 ITPKB ILF2 GDF5 YBEY BZW2 SH3TC2 ACADSB BTN3A1 PLXNA3 PLA2G5 RASGRF2 GDF9
TRAF4 EMILIN1 RAB24 PUM1 IRS2 PLAA FLG MUC1 EPS8 HSP90AB1 CCNE2 ACAP2 CEACAM1 DOK4 PFN4 BIRC3 IGLC7 ALDH3A2 DLX2 GRAP WDR1 ABCA9 PEX19 PIM3 IL33R
NUP62 NKX2-1 ADAP2 GPX5 VARS1 SNRPD2 AP2S1 GABRD PLAGL2 ZMYND8 PPP2R5C CCL22 SLC28A1 EEF1A1 MARS1 LEMD3 RTP2 SORL1 UBQLN2 PAG1 GSPT2 FZR1 COL17A1 ATP8B1 CMYA5
ADGRE5 PSMD11 CD28 PARD3B DHX29 COL7A1 SEMA3G NCAPH2 WDR47 GAB2 BTN3A3 REG3A BMPR1B RAB26 SPON1 LRRC24 NECTIN1 DENND6B KCNT1 MAPK3 CLSTN3 FDPS MAP2K4 HIPK1 POMK
EPB42 PFKM ATAD3B NCLN EBF3 LRP5 NDP ABL1 SCML4 IDH2 SH3PXD2B LEP IGFN1 LRRC43 CCNA2 CNKSR1 AEBP1 MMRN2 BTRC HOXB1 PDLIM7 GIP PAPSS2 DPYSL2 HCRT
GAREM1 ABCA2 ASPN CCR4 DNAAF5 WASL MPC2 PRKAR1A PRDM15 RASA3 SLC39A11 CDH26 RBM8A CD1D MAST4 ARAP3 NOS1AP DCTN2 ATXN7L3B ARHGAP33 HSPA9 GEMIN6 BTN2A3P TOR2A SLC30A1
BMP4 CRISPLD2 RPL38 DNM1L GLI3 TERF2 EDAR FGF4 IFNAR2 HAPLN4 PDLIM5 NODAL SGK2 FNTA APBA3 ATN1 TAAR1 PPARA TJP2 MMP9 HAND2 DLK1 ANKRD35 VCP CSF2
IPCEF1 DAGLB NMI TP63 CRLF1 TGM1 NLRP4 H4C16 SNX4 YLPM1 VIPR2 KLK7 SHROOM2 MELK OR1A1 CARD9 CADM3 LARP4B FGR PSKH1 TBL1X RALA ATP2A2 ZIC5 TRIB3
C8G SEMA3A ADCY6 HNRNPC CDK8 NCF4 AEN HDAC9 SCAMP3 MBD4 TRIM9 TRBC1 PROP1 CELSR2 ITGA3 EYA2 LPAR3 GRIP1 FEN1 ATP7A PRSS47P NUMB SMARCA4 BAG3 CEBPB
CASP3 ADAMTS20 PRKAR2A ANKRD20A1 AP1S2 NEUROD4 OPN4 GSK3B AGRN EMB HTR2B OPTC CAMK2A AP1S1 ALX4 PKD1L1 NDN TRAF2 FOXN4 BIRC5 MAPK11 AP1M1 PASK ABLIM2 SLIT1
DBF4 CHRNA4 EP300 ADORA1 COL4A2 UQCRC2 BRWD1 CCL24 FCRL3 IGLV3-27 HSPA12A FADD CNKSR3 OPA1 SEBOX ATP5F1C GJB3 FCGR3A DLG3 ANKRD40 IRS1 SFRP1 ARHGAP35 PTPRD TULP4
KRT6A S100A13 FCER2 HCK MPP4 UBQLN1 NMUR2 FERMT1 EHD1 FGFR3 TRIM7 ID2 PPP2R2B CYTH2 SHARPIN AP5M1 ADAM23 GPR50 CDC23 RSL1D1 PALS1 ASB18 XDH STAM CBL
MOSPD3 PYDC1 KMT2E CER1 SGIP1 S100A9 MTOR S100A7 S100A11 NBR1 VIPR1 COQ8A CSRP1 CDK11A DYNC1H1 BCCIP PPAT APPL2 FSHB LIMA1 TNFRSF14 PYGO1 ILDR1 PEAK3 RBPMS2
WRN TRPM2 IGHM ELMO3 SNCA NKX6-3 PGF GULP1 UBAP1 SGK3 IGKV1D-39 CASKIN2 MOS KCNK1 GUCA1B ZBTB17 CITED1 RBM48 NRK LRRC17 SLCO2A1 ACTA2 PRDX2 PELI1 SSR1
CUL5 NPPC HERC2 TRGC2 SET XIAP SLC26A2 AQP2 ADRM1 RNF39 PANK4 CPNE7 TBCK ABCG1 SKIC2 RPGR IFT172 PTPRZ1 HOXB8 PLA2G4A SYT7 FAS TNFAIP1 HOXC11 WNK4
INSR PYGO2 SPATA13 SUCLA2 TBL1Y PPFIA4 ERMP1 RPA3 DAGLA STON2 CHRM1 GALNT11 F2 NR2F2 PNPLA7 MAP2K7 STX10 PRDM11 DOK6 JPH2 SLA CCL28 ASB14 PTPRJ HCRTR2
IFNG JAM3 TNC ETF1 ARRDC1 SLITRK4 UCK2 SDF2L1 AGT MTG2 DSC2 SARS1 AFDN FRMD4B USP1 STRADB SOST SLC6A18 DGKH ATOH1 GFRAL HGF PTPRH TTK DNAJA4
CADM2 INPP5A POC1A P2RY2 STRADA CBLL2 ADCY10 CDK7 CSNK1D IL4R CYLC2 HIP1 CAMKK2 ARHGEF15 CCND2 CDIPT NPHP1 IGKV3-11 EIF2AK1 GGA2 SUCO ADGRB3 PTGS2 RORC SH2D4A
VSTM2L ASGR1 GCM2 PLEKHG1 TNS1 KHDRBS2 PDCD1LG2 PLCB2 SOD3 VEGFC ERRFI1 PAM ANKS1B PIP5K1C NFKB2 KRT14 BRCA1 PLA2G1B YES1 SEMA4F RPN1 IGLV6-57 DCTN1 ZNF396 FBXL18
EGR4 GTF2H2 MAS1 LSM11 PDIK1L LRP12 MTA3 FBXW11 PBX1 ANKRD36 VPS33B TRAV8-4 HRH3 RER1 G3BP2 FAM135A DIABLO PLP1 B4GALT2 JAG2 ANKRD13A ANKDD1B CRISP1 BID GPR4
PSD3 WNK3 ARVCF MGAT2 TOP1 TAC1 H2AC1 TIMP4 RAB3D MET PITPNM1 DUSP16 NR1H2 OPLAH SIGIRR H3-3A PTX3 SPACA4 FCGRT FSD2 RPL22 KANK4 HRH2 EMSY ANKRD18A
TMED8 RBPMS RYK MSX2 PTPN7 COL10A1 CCNYL1 DLK2 DGKI STAC2 HSF1 NFATC4 TGFB2 HOXC5 FKBP1A ING4 BMP2K OVOL3 PAPOLG CDK12 GLRA2 GLI1 TAB2 TFG IL13RA1
DAPK2 DYNC1I1 CASTOR1 MDH1 RARA PTPRN EML5 LPAR2 SP1 CCL20 REM1 CILK1 UBE4B DYNC2LI1 ANG ADAM19 RPS14 RECK AGAP5 MEAK7 ARHGAP5 DUS2 HOXD3 MKNK1 AAMP
PSPN KLF12 CLEC1A GRID2 AGGF1 CCDC47 PRKG1 PHLDA1 PXN PNCK PRPH2 BARX2 ANP32A SMC2 ELF4 FGFRL1 SNX6 SAMD4B RASGEF1C USP22 PSEN1 GRIA4 PTCH2 VSIG4 SRI
HLA-DOB APBA2 IGF2 IPO7 MICB CDK6 SRRM1 SIRPB1 ANK2 PAX7 HSPB6 NCOR1 ATP5MG TRMT6 POLE EZR PLEKHA1 ITGBL1 CNST BTLA NRBP1 ATP4B TUB PPP1R13B STK11
CACNB4 CISH S100P FZD6 ZFPM2 IL27RA ZCRB1 NUP50 NFKBIB PIAS1 ATF5 NELL2 PCDHB15 PCDHGC4 FZD7 TECR GRM1 ADGRL1 KIAA1217 EPHB2 GBF1 MFSD6L SRGAP2 LPIN3 MAST1
LAMA2 FGF14 THADA ELF3 HOXA13 RIMS4 NOTO IGLL5 SCPEP1 QKI GABRA3 CALCOCO2 PRSS3P2 SPINK5 CELF1 AXL BAG2 APOBEC1 GAPDH NPAS1 PRDX3 STRAP PPFIBP2 SPRED3 EIF2AK3
LRRK1 MAP4K1 ALMS1 JUN ANKRD66 CHRNA5 KCNC1 NLRP12 EIF2AK4 PHF21A TTC23 COQ8B MRC2 CDH17 ANKLE2 SRGAP1 EBF4 TSSK3 TBC1D26 CREB3L1 NXF5 PCDH12 CDH10 ROS1 ACVR1B
EIF2A B4GALNT3 LPAR1 PCDH15 AKTIP ATG5 CHMP1B ZMIZ1 MAP3K6 NXF2 ALG2 NOXA1 GHSR PES1 MLPH CAMTA2 IGKV3-15 MIF DOK5 NRG1 ATRX DALRD3 NPTX1 MYOF YARS1
CHERP PIK3R3 GRK1 APBB1 LHX9 XRRA1 H3-4 TDRKH GPR176 TNNI3 RAC1 ATP1A1 TBC1D2 PCDH7 GNA14 SCN10A KIFAP3 TNFSF14 CXCL5 ARF1 DLC1 H1-10 VTI1B MTX1 ESX1
ZWILCH RCOR2 CTTN GPS1 GNAT3 HNRNPA2B1 SHANK2 LHX1 PDGFRB DND1 UBL4B SYTL1 CSF1 ERCC1 EFS SUPT6H CYSLTR1 RBM45 EFCAB7 KCNJ6 WNT5A FGF19 WNT7B RIPK3 CYP7A1
FCRL2 ARHGAP32 CASP7 FBXW7 NFE2L1 FGD6 HNMT WEE2 CLEC11A ZW10 GCKR CTSV DGKQ MAP2K5 CHRNB2 SNX13 PKN1 GPX8 PRKACA HTR3A ADAR PLXNB1 RASSF9 PAK1IP1 GIPC3
MATR3 TNR CAMSAP1 ZNF496 TOX2 IPO9 GLP1R REV1 BMP1 TLE1 PLK5 FLRT3 TOR4A LCP2 CAMK1 PPP3R2 POTEM HHEX MAEL LRRC59 PDS5A PPFIA3 FEM1B COPA MOCS3
CDHR4 POLH TULP1 RBMS2 PDZK1 NRL ZNF524 NUAK2 SETD2 SRP9 IGHV3-30 EXOC5 WDR37 LTK RET NTF4 FCGR1A HSPA5 WDR33 PICK1 CD1C TEAD3 TAPBP PITX2 TRPA1
CIDEB FKBP10 WDR62 CHRNE ACTR2 RTN4 ANKEF1 FBXO4 SPOCK1 CCNK LRP6 HSH2D PCDH20 CPNE6 SCIN PPP1CB CHRNB3 PHACTR3 UFL1 GABRQ DYRK4 GABARAPL2 ABCA7 TEK CLIP1
MPZL2 PPP2R2A CXCR3 TFEB RHOU EPN3 NEDD9 TDRD5 NF1 PTPN22 REC8 KCND3 WWTR1 CYGB CAVIN1 CDK20 FN3K ENG ADCK2 RPS6KB2 CASP8AP2 ATP5F1D SLC26A8 TREX2 MAP3K4
GIN1 ADCK1 GMFG GNG12 PSG2 CWF19L2 EGFR STX1A TAFAZZIN KCNQ1 MMP14 CIDEA PDCD1 MYBPC1 CHEK2 BRPF1 GLRA1 IGHG3 MAPKBP1 BAIAP2L1 ANKRD18B DNAJA1 INSRR ERBIN VAV2
TBXT PRKY HSD3B7 CASKIN1 MARK2 EPB41L2 FAM43B SMG1 VPREB3 USP44 PLEKHG2 SORBS3 CSNK2A2 MARK4 GGA3 ATR AKT3 MFGE8 TXK COPS3 NET1 FGD5 EIF2B4 SNAI2 HAPLN3
HLA-DRA IL26 APCS HLX ARHGEF5 PRTG DOCK9 P4HA1 KLHL1 HNRNPH1 RAF1 CD3G FREM3 TNFRSF10B AKAP12 DLX5 TIGIT MAP3K9 CD58 QTMAN RBM25 WDR4 EXOC7 CD151 PRDM5
PPP2R5E VTN RFC4 RABGAP1L RAB4A P4HB PLCE1 EIF4E WASF3 RBBP4 CEP170B ACBD6 ZNF518A SEMA4D ANHX PAX8 COG7 ZFYVE28 AKAP3 NAA50 SCUBE3 IL13 POU3F1 DISP3 PTOV1
BBS2 TRIB2 ARHGAP23 PHKG1 SAMD11 PCDHA13 CLEC10A RASA2 PID1 RELN GABPB2 KRT9 IGKV3-20 CXCL6 CTNNAL1 DIPK1B ILK ISLR DLX1 ANKRD13D CSDE1 TAMALIN IL6 ULK3 PON2
LDLR PARP1 THAP4 MTFMT SMAP1 IGFBP6 HCFC1 WFS1 SAMD4A ALS2CL KDR SOCS7 RORB SFXN3 OR1D2 GAS2 RASSF1 HABP2 DRP2 MARCHF10 APOA1 IKZF1 PCDHGB5 MDGA2 KIF13B
TCF3 PRRX1 ARF4 SMU1 CBX4 SFPQ RELA NEK8 P2RX2 CCNE1 TLN2 SRPX2 GAS2L2 SSTR5 PREX1 SYN2 TGM5 WDFY4 NTF3 RERE ANKRD2 CDC42BPG SRSF5 GOSR2 DCN
GALR1 STX18 CRHR1 CDH7 PRKCZ VSIG2 SP6 SYT6 CLEC3B ANKRD6 FOXO4 RPL22L1 PCDHB5 NPM2 MAG MORC4 NTN4 PELO SIX3 SEC16B NR0B2 CCL5 FKBP5 EEPD1 HTR7
BSG IGHV3-53 CAMK1G UNC5A INHBA ADAMTS6 CYP7B1 COQ7 MRTO4 RPH3AL ZSCAN20 UBE2B CLTA EML4 L3MBTL2 CASP1 RIOX1 EPHB3 TAL1 SERPINA1 NIBAN2 HUS1 PKIA PCDHB11 ARHGEF1
AGTR1 SSR4 PSME2 MMP8 TESK2 AMOT MINPP1 AFG3L2 CFAP70 GNAI1 BCAN ZPR1 F12 NBEAL2 GCH1 GTPBP4 GRIK2 ONECUT1 BCR NPFFR2 IFT122 CDH6 CDH3 DVL3 ACVR1C
IFNAR1 GRN MDFIC SMAD2 CACNB2 MGST1 DRD3 MASTL TBX5 MARK1 CACNA1A BRSK2 PSMD10 ANKRD54 MRPS10 ANXA5 PBK PSMD4 FOXO1 FOXC1 PRDM6 PDGFC ACVR2A DIS3 OXA1L
CCL7 YY1 KCNIP1 NEDD4L DYNC1I2 HOXB2 NCAPG SFN PLEKHB1 MYO1E MDGA1 SMAD9 AMPH ANKMY2 CD2AP RSKR PRPF19 SAMD7 EPPK1 SCN2A PATZ1 RBM22 PKP2 SLC1A5 FBXW2
TARS1 NPHS1 KLF14 KLK6 ERP29 SIRPA HMX2 PTCD2 MKX IL22 HOXD8 KCNV2 NXT1 YAP1 ITGA4 CD59 RFFL RCAN1 TBC1D5 LONP1 RTKN ITIH1 MED1 ILF3 SLC26A4
DBR1 PPP1R12A PDGFB MYLIP GJD2 EGLN1 ANKRD42 PRKD2 GPR55 CIITA MAU2 KRAS PRLR TRAV29DV5 ERCC3 ERBB3 S100A4 DAND5 ATXN10 ELFN1 ESPNL PXDC1 MAPK15 ZEB1 RSPO3
CDT1 CDC25A NCF1B CUL3 MIA3 HOXA1 YBX3 STT3A LYZL4 GRIA3 PDK1 GABRB3 APBB3 AKAP4 LYN ZDHHC17 RXRG GPR139 CSNK1A1 TACR1 EXOC2 PTPN3 TGFB1I1 P3H2 RAPGEF3
GABRP AHR SIRT1 MAL ANKFN1 TGIF2 IL15 NPR2 PPP4R1 GRWD1 SYTL5 NDST1 BMP10 AARS2 MPHOSPH8 PDGFRL IGLV2-23 CCNY TRAF3 IGHV1-2 FST IGBP1 UNC13A MAPK14 PARVB
DNM1 MCM3 GEMIN4 PER2 SCD LECT2 PCLO SESN3 ARHGDIA RGS1 SERPINF2 DDX60L PBX3 SLC8A2 ASB16 BAP1 SCAP NSD3 PIWIL3 IL2RB NEK11 ASPDH HMX3 GJC2 GSDME
CRIPTO ARG2 CDK5R2 CACNA2D2 BFAR GNAL SOX12 DCLRE1C MAP3K15 BSX FGD3 MCM7 PRDM16 BABAM1 DRD5 GUCY2D PTRHD1 RAB11FIP1 GNPAT NECTIN4 AMBP WWOX ARHGAP31 HCN2 DYNLT3
MUC4 RORA ETNK2 ABHD5 DGKZ WDR44 EPN1 KRT19 PSMD2 CSNK2A3 MOCS2 SCEL SEPSECS P2RY4 TIMM44 TMEM97 TRIM46 CABLES1 EYA1 MCTP2 TFAP4 AMH TTC36 IGSF6 CXCR4
PLG PDK2 NCAPG2 FLT1 SNED1 IL1R1 MECOM SRPRA DLL1 AHSG MAPKAPK2 CDK1 ARHGEF40 MTMR3 SYNC UBE2S SHH LAMC3 BANK1 KCNG1 MCTP1 PRX VSIR FLYWCH1 TBC1D10C
RIGI HADHB PCDHB12 CEP120 INHBB IGKV1-39 MRPL10 ASPM PTP4A1 OXT TECTB ANKRD27 CPB2 LIPA ANKFY1 ATP6V1H CHMP4A ARHGEF10L SDF2 HTR1B ACSL5 RAD54L2 COL9A3 NOTCH2NLA PSMB6
CDHR5 TNRC18 DSG2 CDH9 CPNE2 L1CAM RBM7 THAP1 LRP10 KPNA7 EIF1B MASP2 GNA13 SNTB2 TNS4 KSR1 UBASH3A ITGA11 NUDT12 ABCA4 ATP2B1 COL4A4 ANKRD1 BMPR1A GALNT16
EEA1 FSHR GOT1 APPL1 BMP8B RAG1 NCK1 CALCRL RAN PTPRK SAMHD1 ADRB3 ELMO1 STK38L CHRNA3 GNB2 CEBPA TNFRSF1A RIN2 TTLL10 EFNB1 G2E3 LIN7B IL4 BMAL1
P4HA3 RTP1 IGFBP3 SPTAN1 DIMT1 PLIN5 RPL17 PTGIR RCOR1 KCNE2 HASPIN FRMPD1 ABCF2 FYN ANKRD10 APP UBE2A TP73 FBLN7 SBK3 TRAF7 DDX60 IGHV3-7 GJA3 MTX3
TP53BP2 PCDHGA11 RNF157 SLFN11 CD109 ANKRD65 STAT5A ANKRD34C TNXA ETS1 SH3RF3 WDR54 HYOU1 RBM24 BAK1 KLK14 RP1 RPS6KA6 AURKC PREX2 MAP3K8 NT5M PLCG2 WNT4 ADAM22
RBCK1 NPR1 TUSC3 VWC2 CCL16 ARK2C KLHL10 ATP5PB CNTD1 PDZRN3 UROS CLOCK ANKRD20A3P CD79A SLA2 ARHGEF18 CAMLG ELANE PCDHA9 AAAS GNA11 GPM6B CEACAM19 PHAX EDN1
SNX33 GNAO1 DBN1 HLA-DQB1 DUSP9 TIMP3 APOBEC3F PLCB4 CDH12 STAC3 CGRRF1 MPZL3 MPV17 SOCS4 ARHGAP6 ACVRL1 DOK2 FRS2 RABL6 SYTL3 SLC30A6 APLP1 LRRN2 PPM1L LTBP1
CHMP1A PXDNL EXOC6 GPSM1 ZEB2 PROC MYC HOOK3 SQSTM1 RASSF6 FIBCD1 CARTPT CBLB USP17L2 ANKDD1A ADAMTS2 RAPH1 PTH1R BCL2L1 SH2B3 CHRNB4 MPP1 POU3F3 NRP2 API5
TDRD1 CDHR3 KIR3DL3 SLC3A2 KCNK3 SOWAHA BTBD7 DNAJB12 DERL1 RGS20 ARHGEF37 F2RL3 FBXO3 NPNT SH3GLB2 PPP1R12C AP3B1 IFT140 RPS6KL1 NUP107 EHMT1 MTX2 NKX6-2 CBLC HOXA5
PRCC FHL2 OBI1 RAD17 ASB1 CLIC5 KLHL36 OXR1 TRAPPC4 SRPX DAPP1 STMN4 NEXN RPS18 TRAPPC3 IGSF8 RFXANK ELK4 LINGO2 TCF4 FNDC1 WWC1 ESR1 GNAI2 SH3TC1
STX19 MICA S100A14 CXCL2 F3 MSR1 VSTM5 WDR38 ADAMTSL1 FGF16 OSM SOWAHD SASH1 TAF5L AIDA EIF3G HNRNPA1 HIF1A NAP1L1 PRKCI CNTN5 ETNK1 KSR2 MLX DCAF10
TBC1D25 MYO1B WDR76 PLEKHN1 ALPK2 EPB41L3 CAMSAP3 MAP4K3 NPLOC4 CDK2 SIGLEC11 IRX6 CCDC50 IL40 MEGF6 MYH9 RUBCN ZGRF1 LHCGR THOP1 CDC42BPA GNAT2 CCR9 CPEB2 CTSZ
ADGRA2 NUBP2 SH2B1 TRNAU1AP NFKBIE SPHK2 RRAS CCN2 CMSS1 AZU1 HDAC5 AGTR2 WIPI2 TICAM1 PDCD4 NPAT F2R ITGAM PLCH1 ABHD16B IGLV3-25 DDR1 AACS PLPP1 HSPB1
FOXJ1 IGKV1D-33 PLA2G12B PYCARD NTRK1 GSPT1 MSTN MTF1 GRB14 KCNJ11 RAB3A PTPRU SYN3 VAX1 RABGEF1 FSTL1 SMAD6 SH3BP4 BRCA2 SH3GL3 NRXN1 RASAL1 CCNP LHX6 CDK16
PCDH1 SH3RF2 FABP5 PLAGL1 MRPL48 CDH24 UBASH3B PTPDC1 AP4B1 TBC1D24 SYT5 SLC1A3 TK2 WDR87 EGLN3 YWHAG THY1 KALRN DNAI2 EIF4E2 IKBKE PLCD3 STK36 NPY5R TONSL
CD22 LTN1 POU2F1 CASP5 RAE1 CD79B BAIAP3 CCKBR NAIP AP2M1 CDADC1 RSPRY1 ZMYM6 ZBTB21 ASCL2 FN1 LARP4 DUSP10 PLXND1 DIPK1A HNF4A DAW1 DTX1 PHB2 CACNA1F
ANKRD16 GUCY2C DOCK2 TCF7L2 ASGR2 HMGB1P1 FRAS1 MINK1 GNAQ PTK7 CHD8 TAS1R2 TSSK6 CELF3 KRT1 PKDCC HOMER1 PNO1 SEC16A AP4M1 ARR3 PLA2G2F USH1C EHMT2 JAML
CDH4 ELK1 DNAJB11 STAM2 ERCC8 LDB3 MMP19 ANKRD9 ATAD1 EDF1 EFCAB6 SNX2 HTR6 NMBR MERTK NEK2 SLAMF9 SDCBP P2RY12 CRYBB3 EXT1 RAB5A SCFD1 HS1BP3 TMOD2
IL36R RNF139 NELL1 SPART CRELD2 TTI1 DGKA FNDC3A TRIM24 PITPNA NTRK3 PCYT1B FGF10 BMP6 SEC63 ACACA ADORA2B GJD3 VWA1 ANKRA2 LGI3 MRPL43 CD226 PKNOX2 ASZ1
HLCS ASB5 PTPRR PPP1R16A INVS PKN2 ADAMTS16 CRB1 SLC67A1 LGI1 BUB3 BCL11A ITCH MAP2K2 ITPA CDC14B THBD SOX30 ARHGAP26 RBSN RPTN RPL6 IGHV2-5 HOXA2 GABRR1
CNTN3 CSNK2A1 SH2D5 SCN8A DDX39A QSOX1 LSM14B IFNLR1 EEF2 RNF167 ANKRD33B TSG101 NSMAF RPL26 MYO3B SMPD1 IGF1 MRPL16 NFE2L3 PMS1 MYLK3 ELOA LASP1 BRAT1 PDZD7
RAB31 KCTD11 ANKRD52 MIB1 MAPKAPK5 NFATC2 NDUFA9 ANKRD39 NHLRC4 CACNA2D1 OPRM1 FYCO1 RPL23 NR2C2 CD300A RACK1 ZNF510 SFTPC CEACAM7 HSP90AA2P CERT1 DHCR24 PCDHA3 AIPL1 RASGRP3
PPP3CC SHC3 SCYL3 TBCD THBS4 STK26 EWSR1 CD6 DCAF1 GPR39 HIPK3 IL38 NDFIP1 RTEL1 DUSP19 IGKV1D-16 THSD4 ICAM4 IQGAP3 PLSCR1 SUN1 VSTM2B LRSAM1 BRPF3 GDF11
SEC61A1 FOXP2 CAMK1D GH1 PRTN3 ZMYND11 IL1A PDCD10 XPA ERMAP MDM4 RPS6KB1 LTBP3 BACH2 MPP7 CTDP1 EYA3 MAP2K3 BMP15 ROCK2 ITGB8 PIK3R4 MAPT ARAP2 CNTNAP1
COPE TLK1 NOTCH4 ATG16L1 CCNB3 AMHR2 RNF187 SCARF1 BMX LMO2 GSK3A PI4KB MMP3 CERS2 TLR9 TWSG1 RPS6KA1 UROD FLI1 RAB11FIP5 SGMS1 USP33 LAMA1 MAP3K7 NPTXR
DBH SCYL2 ARAP1 EPS15 KCNK5 ARFIP2 CNTFR TNKS UBR2 PPM1G PSTPIP1 JPH3 CD300LF STX16 MAST3 PEX7 XRCC6 NGFR ARX DGKK BDNF MAP3K12 HEBP1 GJA8 TNPO2
STAP2 BAZ1B PHIP EPHA7 C5AR1 FGFR1 EIF2B5 ARHGEF6 CARMIL1 PODN FKBP6 GRSF1 SAMM50 SH2D4B SLIT3 RANBP1 SH2D2A KIDINS220 VWA5B2 SPAG9 PPP2R3A GSC PPP2R3B STAT3 POTED
PHC2 GPR132 GIT1 DBNL SOX5 NEK10 CACNB1 EEF2K LSR CIMAP1D ANKRD30B SIX1 TRIM11 YWHAQ IL6R DOHH CXCL12 IGLV1-44 FER XPO6 RALB PUS1 HEMGN PPARGC1B SORBS2
HOXC10 PCDH18 GRIP2 GRIK4 SPRED2 MAP4K4 ZNF316 PTPRG HAND1 NOD1 FKBP15 FCRL4 AP3S1 WDFY2 XRCC4 DTL GALNT2 CEP41 PILRA HACL2 BCL10 HOXB6 TSHB LMNTD1 GFI1B
IRF1 NOX5 TNFRSF11B NANOS1 WRAP53 EPN2 MOK SEC31A PAK5 AP1G1 ATRN TNK2 HOMER3 SYDE1 SSC4D RPL7A IQSEC1 CLNK SAMD14 DAPK3 CSRP3 REST HOXB7 L3MBTL1 NAB2
PTPN20 TNFSF13 SYNJ2 TRGC1 RIOK1 ZFYVE9 CD8B TBC1D31 PITPNC1 RPA2 CD8A FOXN1 SNRPF XRN2 PHKG2 IGF2R TSTD2 PFN1 ARHGAP42 TRADD EIF2B3 STK33 PRKCG PDGFA LAMA4
OSMR ASH2L BRD9 SELE TLN1 ARHGEF7 COX18 PIK3C2B ARHGEF9 NTSR1 ADAMTS7 ULK4 LRRC4C GHR BAIAP2 IGKV1D-12 KDM7A RPS2 RAB8B KANK3 FAF2 DLX3 UNC5B BBS1 F2RL1
CTSO RPS24 VPS4B FBLIM1 TRPV6 ELAPOR1 FASTKD4 CDKL5 KRT17 NOS3 NSUN5 PRP4K SPOCK3 CD8B2 HOXC6 MDM2 SIM1 DYRK1A CCNG2 ANKRD44 S100B C1R EGR3 CXCR6 TANC1
CRYBG2 RNF32 CCNT2 IFIT5 CTNNB1 PRKCA NPY1R STK38 RANBP3 ELL3 ACRV1 ULK2 SIL1 PIK3CB ETV6 TRIM28 TMEM266 NABP2 PRKCD IGHMBP2 VDR HLA-A ATG4C PPM1K CMKLR2
RFX2 CFL1 CRTAM HTR4 HMOX2 NDNF GUCY2F KISS1R E2F4 STKLD1 TBR1 TRPM1 MATK GNA15 PREB HDAC3 HSPE1 NETO1 POTEF ELL LMO4 PROCA1 UNC13B TTLL3 RDX
JAM2 SLC25A24 PLOD1 IGHG4 ITGB1BP1 MAP3K1 CKAP4 CHIA IL23A ZNF106 IGFBP1 ITGB4 CRK DYRK2 SWAP70 PAX2 TRPV2 MIA2 MYCBP2 KCNK15 RBM5 TSPAN2 FPGS PCDH10 AURKA
LTBP2 TBL1XR1 PKNOX1 KLF17 ADGRB1 SOCS6 ARHGAP28 TNRC6A ATXN2 FAR1 P2RX4 MAP3K20 ATP5F1A CALCR NT5DC2 AJUBA FABP4 RPS6KA3 SGPL1 FBXW8 MICU3 SHANK1 PLCG1 H1-4 FERMT3
TTC8 ARHGAP29 FZD9 CSK TGFB3 PCDHB18P CTIF FUT6 ARL1 COPB2 STK39 TBC1D16 VPS13A NCAM1 MAK AP1S3 MAPRE1 GSTT1 B2M STAT2 HSF5 ANAPC4 CLIC4 ADGRG5 NXT2
TREML1 MAP3K3 CPN2 KIN FBXL21P LPP ESAM PCDHGB6 TOMM22 NFKB1 ALPK3 AVPR1B CALB1 NR3C1 BBS4 FABP6 CNTN4 TBC1D1 NFKBIA TNFRSF11A CLCN1 JARID2 MIB2 ADGRF3 NRXN2
CRACR2A PRKX SLFNL1 UCN NEDD4 KRT13 ANXA3 CTBP2 ANKRD23 FBL WNT7A EXOC6B ANKRD13C SH2B2 IRX2 UBA2 SEC61G FOXA2 AP3B2 LAMA5 ADAMTS13 STMN3 APOB HEPACAM2 BCAS3
SMPD2 CDK5 SYTL2 POLQ PEX5 WDR11 CD200R1 B4GALNT2 KCNC4 VKORC1 HSPA8 CD44 SRPK2 ETV5 PILRB SCYL1 STEAP3 ESYT3 GNAT1 AIFM1 BOK SNRPA1 NRP1 DDX39B TNFRSF10A
SRP14 IFI16 FBN2 DHX9 FHAD1 CLPP CCS ANKRD34A FLT4 SULT1A1 PRMT3 PIM1 IMPACT NCF1 TYK2 BCORL1 F7 NOS1 NCOA3 PRKCSH RBM42 SIPA1L1 PHLDA3 SNX15 SAMD15
CAD PTP4A2 GRPEL1 EXOC3 ADRA2B EMX2 EFNA1 MTSS2 CD46 AURKB LYG2 MNMIP1 CCIN TGM2 ABTB2 GIPR SERAC1 TBC1D8 MIXL1 TDRD6 GPR27 WBP2NL HBEGF TNIK FCHO1
ASB11 TPBG CLU ESRRA PRSS37 ADCY3 DSCAM TJP1 RHBDL1 STUB1 ITGAD NYX DDX20 EEF1G TPI1 MFAP3L ANP32B DAB1 SKIC3 USF1 CD33 RABEPK SLC25A12 BCKDHB BHLHE40
